# diacylglycerol O-acyltransferase activity

Organism: Dictyostelium discoideum
Source: Gene Ontology annotations
Aspect: molecular function
Evidence codes: IBA biological aspect of ancestor; IDA direct assay; IEA electronic annotation; IMP mutant phenotype; ISS sequence or structural similarity

Catalysis of the reaction: acyl-CoA + 1,2-diacylglycerol = CoA + triacylglycerol.

Genes annotated directly (3):
- dgat1 (diacylglycerol O-acyltransferase 1): enables, IDA PMID:24562909; IEA; ISS; IBA
- dgat2 (diacylglycerol O-acyltransferase 2): enables, IMP PMID:24562909; IEA; ISS; IBA
- DDB_G0282197 (membrane bound O-acyl transferase family protein): enables, IBA; IEA

Identifier: GO:0004144
Parent terms: is a acylglycerol O-acyltransferase activity
